Organism: Macaca mulatta
Source: Gene Ontology annotations
Aspect: biological process
Evidence codes: IBA biological aspect of ancestor; IEA electronic annotation

Genes annotated directly (6):
- GCH1 (GTP cyclohydrolase 1): involved in, IBA; IEA
- PCBD1 (pterin-4 alpha-carbinolamine dehydratase 1): involved in, IEA
- PCBD2 (pterin-4 alpha-carbinolamine dehydratase 2): involved in, IEA
- PTS (6-pyruvoyltetrahydropterin synthase): involved in, IBA; IEA
- QDPR (quinoid dihydropteridine reductase): involved in, IBA
- SPR (sepiapterin reductase): involved in, IBA; IEA

GO term: tetrahydrobiopterin biosynthetic process
The chemical reactions and pathways resulting in the formation of tetrahydrobiopterin, the reduced form of biopterin (2-amino-4-hydroxy-6-(1,2-dihydroxypropyl)-pteridine). It functions as a hydroxylation coenzyme, e.g. in the conversion of phenylalanine to tyrosine.
Identifier: GO:0006729
Synonyms: 5,6,7,8-tetrahydrobiopterin biosynthetic process; tetrahydrobiopterin anabolism; tetrahydrobiopterin biosynthesis; tetrahydrobiopterin formation; tetrahydrobiopterin synthesis
Parent terms: is a diol biosynthetic process; is a pteridine-containing compound biosynthetic process; is a tetrahydrobiopterin metabolic process
